cyclin D3-CDK4 complex (GO:0097130)
Mus musculus, miEAA, GO Annotations indirect mature

microRNAs (1):
mmu-miR-491-5p
